# negative regulation of MAP kinase activity

Organism: Gallus gallus
Source: Gene Ontology annotations
Aspect: biological process
Evidence codes: ISS sequence or structural similarity

Any process that stops, prevents, or reduces the frequency, rate or extent of MAP kinase activity.

Genes annotated directly (1):
- PTPRJ (protein tyrosine phosphatase, receptor type J): involved in, ISS

Further genes annotated to more specific terms (2):
PDCD4, AIDA

Identifier: GO:0043407
Synonyms: down regulation of MAPK activity; down-regulation of MAPK activity; downregulation of MAPK activity; negative regulation of mitogen activated protein kinase activity; negative regulation of mitogen-activated protein kinase activity
Parent terms: is a regulation of MAP kinase activity; is a negative regulation of MAPK cascade; is a negative regulation of protein serine/threonine kinase activity
Child terms with annotated genes: negative regulation of JUN kinase activity (2)
